# familial febrile seizures 1

Organism: Rattus norvegicus
Source: Rat Genome Database disease ontology annotations
Evidence codes: ISO sequence orthology

A familial febrile seizures that has material basis in variation in a region on chromosome 8q13-q21.

Genes annotated directly (2):
- Adgrv1 (adhesion G protein-coupled receptor V1): ISO from ClinVar PMID:25741868
- Scn1a (sodium voltage-gated channel alpha subunit 1): ISO from ClinVar PMID:17347258

Identifier: DOID:0111307
Synonyms: familial febrile convulsions 1; familial seizures 1; FEB1
Parent terms: is a familial febrile seizures
